Penicillium digitatum: curated Gene Ontology annotations
Source: UniProt-GOA
Evidence codes: IMP mutant phenotype

pectin catabolic process (biological process, GO:0045490)
- J9WUP1 (pH-response transcription factor pacC/RIM101): involved in, IMP PMID:23917633
